Organism: Homo sapiens
Source: miEAA, NPInter precursor

microRNAs (2):
- hsa-mir-206
- hsa-mir-320a

microRNA set: CLUH
